NEO2734
Homo sapiens, Probes & Drugs

Targets (12):
- BRD2 (bromodomain containing 2): biochemical pActivity 8.28
- CECR2 (CECR2 histone acetyl-lysine reader): biochemical pActivity 7.42
- CREBBP (CREB binding lysine acetyltransferase): biochemical pActivity 7.68
- EP300 (EP300 lysine acetyltransferase): biochemical pActivity 7.56
- TAF1 (TATA-box binding protein associated factor 1): biochemical pActivity 6.96
- BRDT (bromodomain testis associated): biochemical pActivity 8.06
- BAZ2A (bromodomain adjacent to zinc finger domain 2A): biochemical pActivity 6.85
- BRD3 (bromodomain containing 3): biochemical pActivity 8.54
- BAZ2B (bromodomain adjacent to zinc finger domain 2B): biochemical pActivity 6.72
- BRPF1 (bromodomain and PHD finger containing 1): biochemical pActivity 7.0
- BRD9 (bromodomain containing 9): biochemical pActivity 7.19
- BRD4 (bromodomain containing 4): biochemical pActivity 8.12
